microRNA set: AAAUGGU
Species: Homo sapiens
Database: miEAA, miRBase Seed family mature

microRNAs (2):
hsa-miR-224-3p, hsa-miR-522-3p
